# BENTA disease

Organism: Homo sapiens
Source: GenCC gene-disease validity submissions

Genes (1):
- CARD11 (caspase recruitment domain family member 11): strong (autosomal dominant, Ambry Genetics); definitive (autosomal dominant, ClinGen) PMID:12154356 PMID:12356734; strong (autosomal dominant, Labcorp Genetics (formerly Invitae)) PMID:23129749 PMID:23149938; supportive (autosomal dominant, Orphanet) PMID:23129749 PMID:25352053

Identifier: MONDO:0014645
